Organism: Mus musculus
Source: Mouse Genome Informatics, Mammalian Phenotype annotations of single-gene genotypes

Genes whose perturbation gives this phenotype (2):
- Trim29 (tripartite motif-containing 29): Trim29<tm1a(EUCOMM)Wtsi>/Trim29<tm1a(EUCOMM)Wtsi> PMID:38664417
- Trim41 (tripartite motif-containing 41): Trim41<tm1Caox>/Trim41<tm1Caox> PMID:33640899

Further genes annotated to more specific terms (128):
Tlr4, Jmjd8, Il13, Enpp2, Serpine1, Clec7a, Cd19, Il1a, Irf1, Nlrp6, Irak4, Il6ra, Lacc1, Myd88, Relb, Nfkbib, Zdhhc11, Irak2, Ifngr1, Tnf, Il5, Flt3, Foxn1, Peli1, Sting1,
Rubcn, Mmp9, Ager, Irf5, Arid5a, Ldlr, Hectd3, 1700016L21Rik, Parp1, Tslp, Cd28, Cebpb, Zc3h7ait, C3ar1, Il18, Ccr3, Msmp, Tnfrsf1a, Ctsc, Peli2, Ptgs2os, Il1rn, Siglec1, Apba3, Il13ra2,
Smg1, Nfe2l2, F3, Retnlb, Stat4, Card11, Il10, Timd4, Cxcl5, Pilrb1, Clec4e, Slc6a14, Il6, AW112010, Rasal3, Il2, C5ar1, Nfatc2ip, Pycard, Ifi204, Tollip, Nmu, Clic4, F2rl1, Cd14,
Zcchc3, Txndc2, Prkab1, Nfkb1, Aim2, Prkce, Sgms1, fpw, Il22, Map3k14, Pglyrp2, Ccdc92, Ifi35, Mmp25, Nmi, Mtfmt, Adamdec1, Ticam1, Fcer1a, Il12a, Mavs, Unc93b1, Trpm2, Hdac6, Tradd,
Il1b, Klhdc10, Nlrp3, Usp20, Gata1, Tlr2, C9orf72, Slc15a4, Clec4d, Gimap5, Hspb8, C3, Zranb1, Zdhhc1, Siglech, Spp1, Il1r1, Ifit2, Gbp5, Tcra-J, Npy1r, Klra17, Icos, Lrrc19, Cybb,
Bbs12, Casp4, Cxcl16

Phenotype: decreased interleukin level
less than the normal levels of soluble factors which stimulate growth-related activities of leukocytes as well as other cell types
Identifier: MP:0014438
Synonyms: reduced interleukin level
Parent terms: is a abnormal interleukin level
Child terms with annotated genes: decreased circulating interleukin level (129); decreased interleukin-2 level (5); decreased interleukin-13 level (4); decreased interleukin-5 level (4); decreased interleukin-4 level (16)
